# protein K29-linked deubiquitination (GO:0035523)

Organism: Homo sapiens
Source: miEAA, GO Annotations indirect mature

microRNAs (328):
hsa-miR-6882-5p, hsa-miR-8069, hsa-miR-4732-3p, hsa-miR-6134, hsa-miR-518e-5p, hsa-miR-548ar-5p, hsa-miR-548ap-5p, hsa-miR-3678-3p, hsa-miR-1271-3p, hsa-miR-520d-3p, hsa-miR-3185, hsa-miR-23c, hsa-miR-6831-5p, hsa-miR-302e, hsa-miR-548a-3p, hsa-let-7c-5p, hsa-miR-17-5p, hsa-miR-29a-3p, hsa-miR-6832-5p, hsa-miR-933, hsa-miR-4455, hsa-miR-2392, hsa-miR-573, hsa-miR-3691-3p, hsa-miR-20a-5p,
hsa-miR-4650-3p, hsa-miR-550a-3p, hsa-miR-106a-5p, hsa-miR-4732-5p, hsa-miR-203b-5p, hsa-miR-127-5p, hsa-miR-539-3p, hsa-miR-136-3p, hsa-miR-190a-3p, hsa-miR-6820-3p, hsa-miR-518f-5p, hsa-miR-548g-5p, hsa-miR-221-5p, hsa-miR-10a-5p, hsa-miR-5589-5p, hsa-miR-6839-5p, hsa-miR-655-3p, hsa-miR-372-3p, hsa-miR-3118, hsa-miR-548h-5p, hsa-miR-4680-3p, hsa-miR-181a-2-3p, hsa-miR-5692c, hsa-miR-320d, hsa-miR-7161-3p,
hsa-miR-580-5p, hsa-miR-1295b-5p, hsa-miR-200c-5p, hsa-miR-144-3p, hsa-miR-548l, hsa-miR-3666, hsa-miR-6776-5p, hsa-miR-4716-5p, hsa-miR-5706, hsa-miR-361-5p, hsa-miR-134-5p, hsa-miR-103a-3p, hsa-miR-4701-5p, hsa-miR-369-3p, hsa-miR-550a-3-5p, hsa-miR-4735-5p, hsa-miR-141-5p, hsa-miR-6080, hsa-miR-875-3p, hsa-miR-4460, hsa-let-7b-5p, hsa-miR-30b-5p, hsa-miR-520b-3p, hsa-miR-3688-3p, hsa-miR-4482-5p,
hsa-miR-548ay-5p, hsa-miR-374b-5p, hsa-miR-2115-3p, hsa-let-7a-5p, hsa-miR-3973, hsa-miR-4659a-3p, hsa-miR-3156-5p, hsa-miR-4667-3p, hsa-miR-18a-5p, hsa-miR-520a-3p, hsa-miR-3928-5p, hsa-miR-24-3p, hsa-miR-410-3p, hsa-miR-6837-3p, hsa-miR-4670-3p, hsa-miR-1912-3p, hsa-miR-3126-3p, hsa-miR-383-5p, hsa-miR-550b-2-5p, hsa-miR-301a-3p, hsa-miR-6733-3p, hsa-miR-574-5p, hsa-miR-29b-3p, hsa-miR-19b-3p, hsa-miR-125b-5p,
hsa-miR-130b-3p, hsa-miR-519d-3p, hsa-miR-548ak, hsa-miR-3144-3p, hsa-miR-4729, hsa-miR-5700, hsa-miR-548x-5p, hsa-miR-550a-5p, hsa-miR-4728-3p, hsa-miR-548au-5p, hsa-miR-4429, hsa-miR-548s, hsa-miR-16-5p, hsa-miR-3679-3p, hsa-miR-4310, hsa-miR-1283, hsa-miR-374a-5p, hsa-miR-6875-3p, hsa-miR-412-3p, hsa-let-7i-5p, hsa-miR-548ae-5p, hsa-miR-770-5p, hsa-miR-526b-3p, hsa-miR-16-1-3p, hsa-miR-548y,
hsa-miR-454-3p, hsa-miR-6516-5p, hsa-miR-335-3p, hsa-miR-548am-5p, hsa-miR-3170, hsa-miR-130a-5p, hsa-miR-181a-5p, hsa-miR-4435, hsa-miR-676-5p, hsa-miR-548aj-5p, hsa-miR-520c-3p, hsa-miR-4671-3p, hsa-miR-505-3p, hsa-miR-3616-5p, hsa-miR-516b-5p, hsa-miR-888-5p, hsa-miR-1277-5p, hsa-miR-7157-5p, hsa-miR-4659b-3p, hsa-miR-106b-5p, hsa-miR-302b-3p, hsa-miR-519b-5p, hsa-miR-320c, hsa-miR-548w, hsa-miR-6742-5p,
hsa-miR-1299, hsa-miR-3116, hsa-miR-3927-3p, hsa-miR-4635, hsa-miR-378j, hsa-miR-513c-3p, hsa-miR-513a-3p, hsa-miR-6846-3p, hsa-miR-4781-3p, hsa-miR-196b-5p, hsa-miR-4295, hsa-miR-196a-5p, hsa-miR-1294, hsa-miR-4783-5p, hsa-miR-643, hsa-miR-6718-5p, hsa-miR-520c-5p, hsa-let-7e-5p, hsa-miR-4777-5p, hsa-miR-548ad-5p, hsa-miR-548ae-3p, hsa-miR-6073, hsa-let-7d-5p, hsa-miR-21-5p, hsa-miR-2278,
hsa-miR-498-5p, hsa-miR-548c-5p, hsa-miR-221-3p, hsa-miR-130a-3p, hsa-miR-93-5p, hsa-miR-520g-3p, hsa-miR-4263, hsa-miR-6859-3p, hsa-miR-3187-3p, hsa-miR-26b-5p, hsa-miR-548aq-3p, hsa-miR-4319, hsa-miR-522-5p, hsa-miR-513b-3p, hsa-miR-4760-5p, hsa-miR-548ab, hsa-miR-548x-3p, hsa-miR-548e-3p, hsa-miR-4711-3p, hsa-miR-6867-5p, hsa-miR-19a-3p, hsa-miR-548am-3p, hsa-miR-4782-5p, hsa-miR-520g-5p, hsa-miR-548o-3p,
hsa-miR-551b-5p, hsa-miR-142-3p, hsa-let-7g-5p, hsa-miR-520h, hsa-miR-3163, hsa-miR-3160-5p, hsa-miR-1323, hsa-miR-877-5p, hsa-miR-1298-3p, hsa-miR-6507-3p, hsa-miR-875-5p, hsa-miR-1303, hsa-miR-548j-3p, hsa-miR-548ar-3p, hsa-miR-373-3p, hsa-miR-6855-5p, hsa-miR-3606-5p, hsa-miR-302c-3p, hsa-miR-8054, hsa-miR-9-3p, hsa-miR-19a-5p, hsa-miR-3145-3p, hsa-miR-98-5p, hsa-miR-1273h-3p, hsa-miR-5582-3p,
hsa-miR-3149, hsa-miR-548as-5p, hsa-miR-4316, hsa-miR-548o-5p, hsa-miR-320a-3p, hsa-miR-4312, hsa-miR-3606-3p, hsa-miR-4727-3p, hsa-miR-4764-5p, hsa-miR-6795-3p, hsa-miR-6083, hsa-miR-6804-5p, hsa-miR-3164, hsa-miR-1237-3p, hsa-miR-523-5p, hsa-miR-661, hsa-miR-92a-3p, hsa-miR-23b-3p, hsa-miR-2681-5p, hsa-miR-548j-5p, hsa-miR-548az-3p, hsa-miR-3614-3p, hsa-miR-548g-3p, hsa-miR-4731-5p, hsa-miR-8061,
hsa-miR-34a-5p, hsa-miR-6507-5p, hsa-miR-7-5p, hsa-let-7f-5p, hsa-miR-8086, hsa-miR-129-5p, hsa-miR-1305, hsa-miR-588, hsa-miR-6887-3p, hsa-miR-324-5p, hsa-miR-320b, hsa-miR-301b-3p, hsa-miR-5093, hsa-miR-583, hsa-miR-140-5p, hsa-miR-548av-5p, hsa-miR-4458, hsa-miR-6826-3p, hsa-miR-548k, hsa-miR-670-5p, hsa-miR-193b-5p, hsa-miR-3674, hsa-miR-6128, hsa-miR-548a-5p, hsa-miR-548bb-5p,
hsa-miR-526a-5p, hsa-miR-3130-5p, hsa-miR-218-2-3p, hsa-miR-374c-5p, hsa-miR-548aj-3p, hsa-miR-3120-3p, hsa-miR-1468-3p, hsa-miR-548f-3p, hsa-miR-518d-5p, hsa-miR-1193, hsa-miR-6741-5p, hsa-miR-548f-5p, hsa-miR-5692b, hsa-miR-520f-3p, hsa-miR-3658, hsa-miR-202-3p, hsa-miR-6866-5p, hsa-miR-6754-3p, hsa-miR-449c-3p, hsa-miR-548aq-5p, hsa-miR-548aw, hsa-miR-892a, hsa-miR-4778-3p, hsa-miR-548d-5p, hsa-miR-4500,
hsa-miR-576-5p, hsa-miR-5692a, hsa-miR-4709-3p, hsa-miR-548ah-3p, hsa-miR-6818-5p, hsa-miR-6806-3p, hsa-miR-586, hsa-miR-559, hsa-miR-92a-2-5p, hsa-miR-548b-5p, hsa-miR-520e-3p, hsa-miR-125a-5p, hsa-miR-302a-3p, hsa-miR-5591-3p, hsa-miR-519a-5p, hsa-miR-20b-5p, hsa-miR-6077, hsa-miR-1255b-2-3p, hsa-miR-298, hsa-miR-23a-3p, hsa-miR-8073, hsa-miR-197-3p, hsa-miR-4772-5p, hsa-miR-548i, hsa-miR-5011-5p,
hsa-miR-3692-5p, hsa-miR-519c-5p, hsa-miR-302d-3p
